# regulation of DNA damage checkpoint

Organism: Homo sapiens
Source: Harmonizome dataset GO Biological Process Annotations 2025
Set type: biological process
Association: gene-biological process associations from curated gene annotations
Measurement: association by literature curation

Any process that modulates the frequency, rate or extent of a DNA damage checkpoint. (Gene Ontology, GO_2000001)

Genes (17):
BABAM2 BARD1 BRCA1 BRCA2 BRCC3 BRD4 CCAR2 CRY1 ETAA1 FEM1B POLR1B RAD51 RFWD3 TELO2 TTI1 TTI2 WDR76

Link: http://amigo.geneontology.org/amigo/term/GO:2000001
